schizophrenia 6
Drosophila melanogaster, Alliance of Genome Resources disease annotations

A schizophrenia that has material basis in an autosomal dominant mutation of the SCZD6 gene on chromosome 8p21.

Identifier: DOID:0070082
Synonyms: NRG1-RELATED CONDITION; SCHIZOPHRENIA SUSCEPTIBILITY LOCUS, CHROMOSOME 8p-RELATED; SCZD6
Parent terms: is a autosomal dominant disease; is a schizophrenia
Evidence codes: IEA electronic annotation

Associated genes (1):
- vn (vein): implicated via orthology, IEA based on NRG1 (Hsa)
